Organism: Drosophila melanogaster
Source: Alliance of Genome Resources disease annotations
Evidence codes: IEA electronic annotation

Associated genes (1):
- Ca-alpha1D (Ca[2+]-channel protein alpha[[1]] subunit D): implicated via orthology, IEA based on CACNA1S (Hsa)

Disease: congenital myopathy 18
A congenital myopathy that is characterized by the onset of symptoms of muscle weakness in early childhood, including in utero and infancy and that has material basis in compound heterozygous or heterozygous mutation in the CACNA1S gene on chromosome 1q32.
Identifier: DOID:0081350
Synonyms: CMYO18; CMYP18; congenital myopathy 18 due to dihydropyridine receptor defect; congenital myopathy due to dihydropyridine receptor defect; DHPR CONGENITAL MYOPATHY; DHPRM
Parent terms: is a autosomal dominant disease; is a autosomal recessive disease; is a congenital myopathy
